Organism: Homo sapiens
Source: Harmonizome dataset CCLE Cell Line Gene Expression Profiles
Set type: cell line
Association: gene-cell line associations by differential expression of gene across cell lines
Measurement: gene expression by microarray

High expression (845):
LINC00305, GJA10, WDFY4, PWRN2, S100Z, NUP210P1, KRTAP9-9, SYPL1, LIPE, MFHAS1, IKZF1, GRIN2A, DNAJB8-AS1, AGBL3, FLJ32790, FBXO10, PMS2P1, GRHPR, KIAA0040, IQCF4P, THOP1, BTBD9, PPP1R12C, CES5A, RGS8,
UMODL1, CNR2, TNNI1, EIF1AY, ZNF653, TRAV12-2, CD37, MAU2, SH2B2, SCN10A, NEU3, LOC100506379, LYRM7, FLJ13224, LSM7, CSKMT, CD79A, TAF4B, ZNF81, CBL, SOD1, RALGPS2, GCNT7, ESR2, SLC15A3,
LINC00307, ALLC, GFOD2, TRIM42, TMEM132B, AFF2, FCRL3, TTTY10, IGLV7-43, CAPSL, AKAP4, CCDC167, ABI3, HOXD12, PDE6D, SMAP1, NDUFA11, POU5F2, WDTC1, LINC00347, AUTS2, MTMR8, RPIA, SOBP, LOC286149,
RGCC, MEN1, CD5L, SLC35D1, BCL2L12, IKZF5, LOC171391, CARM1, GNGT2, ERC2-IT1, SIGLEC10, POU2F2, MAP2K5, MARCHF8, SLC4A9, KCNJ12, NLRC4, KLHL4, COMMD6, CCDC24, IFNA6, LSM6, SRRM5, AKIRIN2, PSMD9,
SS18, POLD2, RAD51B, RGS9, MYH11, PBK, LRCH3, RNF8, MAPRE2, STAP1, TEX56P, IGKV1D-8, CNR1, LRRTM4, MIXL1, RNASEH2C, ATG4C, GABPA, BORA, FAU, BMP7, LYRM4, CRTAM, MCUB, PAPOLB,
SMARCA4, CEND1, CARMIL3, GNAO1-AS1, APAF1, RANBP3, MAP3K20-AS1, EML6, SIX4, FUT2BP, ANKRD26, NFATC2, CACTIN, TIGD6, CCDC141, TECPR2, TRAV36DV7, AMPD3, INTS9, NUDT9P1, PRDM9, AMELY, RNF126, BICDL1, SNRPD2,
C11ORF48, BCL6, PRSS54, FANCB, RSPH14, MGAT3, ZNF85, TNKS, KCNMB4, ARHGAP44, GNA13, FLNB-AS1, FAM76A, PIGN, KLHL10, KATNAL2, ERC2, MS4A12, NUDT17, IGLV6-57, MAPK10, CD52, RBL1, RPL39L, E2F1,
MTUS2, ZNF827, SNX29, ZC3H4, CUX1, PHF14, NDUFB2, MED26, L3MBTL1, CRYM, SCAF4, SLC25A51, RLIG1, TESK2, ADORA2A, RNGTT, CELF1, MTA3, UBE2DNL, ANKRD34A, TRAV34, OOSP2, KLF12, ZNF546, UCHL3,
IKBKE, SLC25A27, RELL2, C4orf54, LRWD1, LOC100652972, PCGF5, CMC4, JAML, LINC00487, NAA38, SSTR2, FCRL2, CPN2, PPM1A, TCL6, ZCCHC2, MRPL48, PEX3, EDDM3B, LOC100505622, FCHSD2, RPS23, UBE2D4, SRD5A2,
EPS15L1, GGA2, LOC100506236, MS4A1, MDGA1, LOC100507330, PKHD1L1, LRRC74A, ARSF, ELL, INCENP, NDUFAF6, PRR19, ASIC5, PAFAH1B3, ELOVL2, DTD1, FCGR2B, ZPBP2, TCL1B, ZFY-AS1, PLEKHF2, AKAIN1, LINC00299, LOC285740,
LOC285847, WEE1, ZNF717, LOC284661, RFXANK, FLJ21369, CDKL5, BCL7A, LOC100505978, FYTTD1, DANCR, METAP2, GATAD2A, INIP, LOC100130856, ELL3, LOC100128239, SLC27A5, BCL11A, CROCC, TRIR, PEX1, ST6GAL1, DYM, MILR1,
ZNF343, LOC100506258, CD79B, CEP85L, MMP11, DYNLT2, ZFAND4, FLJ37035, TSPYL6, CAB39L, ATF7IP2, CCDC25, EVC2, TTN, PEX6, MYBL1, PRMT1, CCDC22, ADGRF2P, KCNK12, FCRLA, LZTS1, ALOX5, NECAB3, TIGIT,
SLC25A6, MGARP, MAP4K1, GPR75, DUS3L, CENPM, SWAP70, F13A1, YBEY, LOC286177, SMARCB1, PBOV1, MED25, VAMP1, SERPINA9, SORL1, HAGHL, PIAS2, ZNF479, SGTA, PRNT, CLPP, TOP1, DRC3, CPNE3,
ACAA2, RGS13, LOC401134, CNOT4, LOC400940, FARP2, UQCR11, ITPR2, REL, IZUMO2, RPGRIP1L, TGS1, CSNK1A1P1, LOC100130458, TSSK4, RGS7, TAF6L, SPATA1, LMOD3, SYK, AKT2, YJU2, CTXN3, SCARNA2, IGLV4-60,
GK, AFMID, ACADSB, ACTN3, GLIPR1L1, E2F5, RAPGEF5, OMD, CYB561A3, TRAF4, MYCBPAP, USP45, GNAZ, DGAT2, SYMPK, CYP2C8, IGHV3-72, TMTC4, CYP8B1, BEST4, PWRN1, OXCT1, LOC100507461, IFNA1, CACNG3,
TNP2, MYCBP2, CD84, C5orf63, GDPD5, CRHBP, STK4, TEX55, NDUFA13, ZNF493, MRAP2, GPR88, SLC37A1, ELAC1, LOC284294, KLHL1, USHBP1, GTF2E2, SNTG1, PRDM10-DT, MRPS18C, TMEM71, CYP39A1, BTRC, CTPS2,
MAST3, MEGF9, CRIP3, IKZF3, EEF2, SIGLEC5, IL10RA, TGDS, TXLNB, RUBCN, TMEM145, STKLD1, SIRT6, LILRB2, FLJ32955, MBLAC2, MYO9A, CKAP5, BTLA, PTPN18, DMRTB1, COBLL1, LOC100505478, LYPD4, SH3TC1,
LOC286059, APC, HLA-DOB, OSBPL10, MUM1, TRPC5, ZNF345, DGKZ, ZBTB14, TREH, ASF1A, HSPA14, FAM167A-AS1, FEZF2, FAM81A, HELQ, MARCHF1, RNF19B, ABRAXAS1, PIAS4, TEX26, ACTR3B, SWSAP1, BPTF, SNHG11,
GPR22, CYB5R4, RPS4Y1, LDAH, LOC100506016, ATP1A1, RITA1, RASAL1, UTY, LOC100147773, ANKRD44, MTNR1A, CCDC152, BCAS4, ACAD10, SPMAP1, TPGS2, CBLN3, ZNF581, TAF4, MACO1, CNST, ELP4, NPL, PKIG,
ABCA6, ASXL3, LOC286370, PPP6R1, ZNF485, TLR9, MICOS13, REG3A, RNASEH2A, RELT, USP6NL, ROCK1, MYL3, IL2, PFKM, DBNL, TRMT11, ANKAR, PLEKHJ1, ZNF225, TRAV6, GPLD1, RAPGEF6, POLR2E, SIPA1L3,
C9orf72, CRP, PIBF1, H4C4, GATD1, LGALS14, MUTYH, ACAP2, TSSK1B, CRLF3, BBOX1, PRDX2, ZNF287, INTS8, MTURN, WIPI2, TFAP2D, IFNLR1, ZNF626, LOC100507250, MAP4K2, GRIK1, NKX6-1, SLC9B2, EPHA10,
SERHL2, BCKDHB, LPP-AS2, SPI1, POLR1HASP, FBL, HDDC2, CLEC4M, HS2ST1, PDYN, SHLD1, PARP8, LOC100129034, MOSPD2, QRSL1, BCL6B, OSBPL3, RANBP3L, ME2, FER1L5, ZNF708, FLJ38379, LOC100128164, EMB, IL9,
DDN, USP2, IGSF9B, ABCA9, LY86, PPP2R3B, RASGRP1, CD72, TMED8, HOOK3, APBA3, UPRT, UBE2O, TRPV5, RRM2B, ZNF589, ARHGEF1, ARHGEF9, AIP, SYNGAP1, CD27, CISD1, LRP4, NFKBID, BTG2,
TPGS1, TACR1, POLR3G, PLA2G2F, ANKLE1, LOC255654, HDAC1, ZNF582, OTOF, TMSB4Y, PDGFD, MGAT5, TMEM259, RPL27A, LOC339352, WDR19, KBTBD8, FRY, GH1, LSM4, ITPKB, STX7, TNFSF8, DTX1, NADK,
RELCH, SPATA25, TDRD6, RBM26-AS1, TNFRSF13C, ABCB11, ADISSP, ITSN2, RAX, ZSWIM3, PRDM10, DEFB125, SLX4, IL17RB, VPREB3, NCKAP1L, MYPOP, ATG2A, TESPA1, UBE3D, LOC100128361, MIS18A, NFRKB, MFNG, LOC100289495,
MGC27382, ZFAT, STIMATE, CLVS1, CDRT15L2, PGLS, NLGN3, CRYGD, CCDC38, MMP26, TRAV25, UBE2U, SCN2B, FOLR2, LOC441666, RAB6A, PXDNL, PCDH11Y, FCRL1, ZNF576, ZNF837, NR1I3, SRY, GGACT, CFAP126,
FAM171A2, MRPS33, PBX4, CCL21, SMPD3, LAMTOR5, CFAP68, U2AF1, MRPL36, LOC155060, WDR4, ICMT-DT, PLCG2, CRLS1, PROCA1, MRPL23, RBBP9, API5, YTHDC2, BLK, RPS11, XRCC3, KLLN, POLR3K, ARHGAP25,
GPR82, DMP1, TUSC7, TREML4, DCAF15, RASSF2, AMBRA1, LY6G6E, NCOA1, PELI1, PPDPFL, CCDC171, IPO5, RGS10, ETS1, WDR76, RRAS2, ZNF317, METTL21C, LOC339666, C10orf71, SNRNP25, RPS6KA6, APOOL, ZNF271P,
LOC100270804, CD247, BHLHE23, TEX14, ZNF407, DAPP1, ADAM5, RASGRP3, PPP1R3A, ILF3, DDB1, CFAP61, SELE, IPO7, BMP3, IQSEC1, AGL, HUS1, C2CD3, CCDC106, POU2AF1, LOC100506302, CHD6, CBLN4, HADHA,
CCDC159, GRAP, AKR7A2, TMEM50B, SERGEF, PRDM2, NEK1, QTRT1, CDCA7L, NLRC3, DNAJC12, CDH9, GIT1, TRAV40, CATSPERE, ZDHHC2, SMAD5-AS1, GPAM, FLG2, SPTBN2, CHL1-AS2, SH3BGRL, TFDP3, DRC10, CSNK1G2,
MED30, LINC00526, LOC100506083, GPR26, PAG1, TSKS, CXCR5, KRI1, ANGPTL8, ELMO2, MYLK3, KCNT1, GJD4, ZDHHC21, HMBOX1, CFAP20DC, EED, C3orf70, SLC25A19, LOXHD1, TRAPPC4, GUSBP5, ADGRG4, ANKRD36BP2, ALDH5A1,
RAB30, C18orf54, EEPD1, ENDOU, KCNH4, LOC100507616, PSMA8, CLNS1A, WWP2, ZNF266, HTR3A, MIR29C, ENOX2, TOX, TDP1, LAMTOR4, ARMC6, XAB2, FAM120C, CDC123, DENND1C, TRMT112, RGS18, BTNL9, OR2H2,
AMZ2, LOC145783, PNLIPRP1, CDK14, KCNJ2-AS1, NLRP11, HIVEP1, TTC7A, ANKRD16, PROKR2, ZBTB5, ZNF835, PAICS, CEP68, GTSF1L, ZEB1-AS1, PACS1, TMEM212, MAP3K7CL, SMAD2, NLRP4, TMEM60, MORC2-AS1, MSL3, CARMIL2,
CCDC85C, PHF6, PHF21A, MNAT1, ADAM3A, ZNF428, USP24, ATPAF1, SLC6A16, LOC100507634, SH3GL1P2, DNAH8, ENPP3, DEUP1, PALD1, TCEANC2, TPD52L3, UBA52, ATP5F1D, MTMR12

Low expression (431):
CDYL, RPN1, LEPROT, EFR3A, GRINA, WDFY1, SECISBP2L, DNAJC1, ANO6, LIMD1, PORCN, GK5, TCTN1, MSRB2, SLC44A1, DERA, FAF2, LOC100505570, STIM2, GALNT2, TP53BP2, LYSMD2, MGAT4B, SIAH2, NIPSNAP3A,
PSAP, RUFY3, TIPARP, COPB2, IGHV2-5, HEXIM1, NEBL, GSE1, LRRFIP1, SPAG1, DECR2, CORO1C, CREB3L2, WSB2, SERINC5, TPM4, TSC22D1, RYBP, BMPR2, LRRC28, ZSWIM6, VPS37B, PKD2, TFG, SLC23A1,
PLSCR1, ALS2, SUPT3H, RNF213, ARHGEF3, DNMBP, MPP3, USP27X, CLOCK, CLIP2, TACC1, NACC2, INPP5A, CYSRT1, TRAV5, DPY19L1, MESD, ARRDC3, WWC3, CHD2, LOC728730, SSR3, EMC7, CHPT1, IGF1R,
AK1, SLC25A30, ITM2B, TRPC6, SERTAD3, PLPP5, LATS2, NCK2, LYSMD4, FNDC3B, SLC25A18, APP, PHYH, AHNAK, FOXJ2, SNX33, GTF2IRD1, MPST, TUFT1, SMCO4, CERS6, PYGB, ACVR1, H2BC21, IRF2BP2,
ZBTB8A, LINC00327, SPANXA2-OT1, CPOX, PIGY, SLC39A10, SYS1, LUZP1, DPY19L4, GNPTAB, TOR1AIP1, ARL6IP5, PIGS, IRF2BPL, CDKN1B, TAPT1, SLC38A2, IL6ST, SLC12A6, CDH20, IRF2, KRT5, PDP1, EMC3, EXTL2,
NBEAL1, XBP1, TARS1, C1QB, CTSB, SYNJ2, KDM5B, PTPRN, AFF1, SLC66A2, SPPL2A, SOCS5, NCBP3, MACF1, TDRD7, RAPGEF2, DOCK7, IGF2BP2, CEP70, HIPK2, OR2B3, SESN1, MAPKAPK2, CCDC50, ARF4,
BCL9L, SLC2A4RG, TMEM17, CLCN5, CARMIL1, EEIG2, MICALL2, ATP1B1, GPHN, GIPC1, TET2, CRY1, DRC4, PCCA, UTRN, C12orf57, CASP7, SMAGP, HEXB, ZNF57, ARRDC4, WHR1, APOC3, ZNRF1, TCTN2,
PDE8A, TENT5A, CLIP1, SQSTM1, IFIH1, UBE2E2, VPS45, CRTC3, IGHV4-34, ZFAND5, ETV6, RTL5, KIFAP3, LAPTM4B, CXCL9, PPP3CA-DT, MED13L, LRCH1, ANXA4, LIPA, RSPH3, PURA, CPEB4, CKB, SUN2,
TMEM87A, ZMYND11, BLVRA, TCF24, SIPA1L1, PTPN14, ENTPD6, IFFO2, HYAL1, OPTN, TST, PARP9, CEBPB, STAT3, ARHGAP18, SHH, DAG1, PRXL2C, GADD45G, COPG1, RAP2B, CILK1, NOL4L, FUT8, SUOX,
PPP1R26, CDC42BPA, MAP4K3, HARS2, PTPN4, SUB1, FHL2, HSP90B1, KLF11, FHOD1, SOX18, GALNT11, HSPA1B, KRTAP3-1, STK3, NFIL3, CSNK1A1, GLTPD2, PSMB6, MAFF, IFIT5, PLEKHA8P1, CTDSP2, CA9, AKIP1,
GREM2, THNSL1, NPIPB15, FICD, RBMS1, PIEZO1, ADD1, CTDSPL, CLDN12, PARP12, PAM, HOMER1, LOC100507507, FAM174A, DNASE2B, TRIM45, ZYX, PARP14, PDXK, BTBD8, MFGE8, FTH1, MREG, CCDC15, TTYH3,
HLA-F, PPFIBP1, SARAF, SLC19A2, ENAH, DMXL2, ADGRA3, PIP4K2C, DSTN, ANKFY1, CANX, LRRC1, NPC2, USP53, SMAD1, PPIB, IGF2R, SCML1, CCNYL2, COMMD2, NFE2L2, LINC00112, ARHGAP17, DYNC2LI1, ABHD17C,
SAV1, HEBP1, C5orf15, RAVER2, SLC28A2, TLNRD1, PPP3CA, MAGI3, KIF1B, IER2, EIF2AK2, TTC23, HLA-C, EPYC, GOLIM4, TTC8, NMT2, PRSS27, NCOA2, CAPN2, CDKN1A, TSPO, PRKCI, GSDMD, CHSY1,
ANKRD50, PIMREG, EMC4, SEC11A, HYKK, DRC8, DTWD2, CCPG1, BHLHE40, UGDH, JUN, RTL8A, B4GALT5, BMAL1, ETHE1, CDKL2, RASAL2, SEC61A1, RALB, GCA, ELOVL6, RARA, MIMS2, UBAC2, RMDN3,
ADCY6, MAPK9, AIG1, CHST9, WDFY3, ASPH, SMAD7, AFP, SORT1, FUT4, ABHD5, ZNF697, ATP6AP1L, LARGE1, MBOAT1, MAGEF1, CST3, ZC3H12C, PTPDC1, CDC42EP4, PHACTR2, TSPAN4, CYFIP1, MYO6, KIF13B,
IRS2, LRP5, SELENON, ST7, DUSP6, VPS26B, ATN1, SYNJ2BP, PCDHA6, OR8G2P, SERPINE2, RNF11, TMED7, E2F7, TCEAL1, COX7B2, TMEM35A, SELENOS, MID1IP1, RHOBTB3, NUDT6, MINPP1, TTC39C, RDX, PLXNB2,
FNBP1L, PHKA1, RIPOR1, NDRG1, SRGAP2, FNBP1, LOC340017, JMY, YES1, DTX3L, SH3RF1, GPD2, NAA35, PSEN2, TTYH1, BOD1, RYK, ZNF223, CORO1B, BIVM, PHC3, HLA-E, TMEM51, LITAF, ZNF77,
KRT12, MPP2, FAM117A, PPP1R3D, CD276, SCARB2

Set: DB
disease: large cell lymphoma (Cell Line Ontology, CLO_0002709)
